Lung_Tahir10_10genes_SCLC
Homo sapiens, GeneSigDB

Table 2. Method 2 (DLDA: diagonal linear discriminant analysis) analysis of SCLC (small cell lung carcinoma) predictor genes Method 2 genes (66%) ?The best DLDA predictor gene set is shown for all of the genes  as well as the Bcl-2 family genes.

Tissue: Lung
Study organism: Human
Platform: affy_U133A_2
Source paper: PMID 20179162, Table2b1

Genes (9):
RRM1, LGALS1, TOX3, ENO1, HLA-G, SLC39A6, CYB5A, S100A10, CD44
